Disease: Cardiogenic Shock
Species: Rattus norvegicus
Database: Rat Genome Database disease ontology annotations
Description: Shock resulting from diminution of cardiac output in heart disease.
Identifier: DOID:9006924
Parent terms: is a myocardial infarction; is a Shock
Evidence codes: ISO sequence orthology

Genes annotated directly (8):
- Creld1 (CRELD disulfide isomerase 1): ISO from ClinVar PMID:25741868
- Sdha (succinate dehydrogenase complex flavoprotein subunit A): ISO from ClinVar PMID:10976639
- Epo (erythropoietin): ISO from CTD PMID:19337937
- Gata6 (GATA binding protein 6): ISO from ClinVar PMID:25741868
- Actb (actin, beta): ISO from ClinVar PMID:25741868
- Ahcy (adenosylhomocysteinase): ISO from ClinVar PMID:19177456
- Plat (plasminogen activator, tissue type): ISO from CTD PMID:1430592
- Sod2 (superoxide dismutase 2): ISO from CTD PMID:21062213
